# midbrain (part 1 of 5)

Organism: Danio rerio
Source: Alliance of Genome Resources curated wild-type expression
Aspect: zebrafish anatomy
Further genes annotated only to more specific terms: 1010

The brain region between the forebrain anteriorly and the hindbrain posteriorly, including the tectum dorsally and the midbrain tegmentum ventrally.

Genes expressed here (1512):
- onecutl: (Segmentation:14-19 somites, RNA in situ)
- fxyd6: (Hatching:Long-pec, RNA in situ); (Pharyngula:High-pec, RNA in situ)
- ppiaa: (Pharyngula:Prim-25, RNA in situ)
- ddx18: (Pharyngula:Prim-5, RNA in situ); (Segmentation:26+ somites, RNA in situ); 1 more
- hs6st1a: (Segmentation:14-19 somites, RNA in situ) PMID:17075883; (Segmentation:14-19 somites, RNA in situ) PMID:16009360
- slc71a1-1: (Pharyngula:Prim-5, RNA in situ) PMID:36124551
- axin2 (axin 2 (conductin, axil)): (Segmentation:26+ somites, RNA in situ); (Segmentation:14-19 somites, RNA in situ); 5 more
- gas7a: (Hatching:Long-pec, RNA in situ) PMID:23086717; (Pharyngula:Prim-25, RNA in situ) PMID:23086717; 1 more
- slc10a4: (Larval:Day 5, RNA in situ)
- lamc1: (Pharyngula:High-pec, RNA in situ); (Segmentation:26+ somites, RNA in situ); 5 more
- alx4b: (Segmentation:14-19 somites, RNA in situ)
- adnpb: (Hatching:Long-pec, RNA in situ) PMID:32533114; (Pharyngula:Prim-5, RNA in situ) PMID:32533114
- angpt1: (Pharyngula:Prim-5, RNA in situ) PMID:23959107
- wnt10b (wingless-type MMTV integration site family, member 10b): (Pharyngula:Prim-5, RNA in situ); (Pharyngula:Prim-5, RNA in situ) PMID:26713625; 9 more
- pou3f2b: (Segmentation:14-19 somites, RNA in situ); (Pharyngula:Prim-5, RNA in situ) PMID:26833329; 1 more
- arrb2b: (Segmentation:14-19 somites, RNA in situ); (Segmentation:14-19 somites, RNA in situ) PMID:25555130; 2 more
- diras1a: (Hatching:Long-pec, RNA in situ) PMID:26635085
- dldh: (Segmentation:20-25 somites, RNA in situ); (Segmentation:14-19 somites, RNA in situ); 2 more
- kcnj11l: (Pharyngula:High-pec, RNA in situ) PMID:16317080
- npffr1l2: (Adult, RT-PCR) PMID:33485851
- sypb: (Larval:Protruding-mouth, RNA in situ) PMID:16571769
- gemin5 (gem nuclear organelle associated protein 5): (Segmentation:14-19 somites, RNA in situ)
- fzd7a: (Segmentation:14-19 somites, RNA in situ)
- epoa: (Larval:Protruding-mouth, RNA in situ) PMID:17706649; (Larval:Day 4, RNA in situ) PMID:17706649; 7 more
- mrps27: (Segmentation:14-19 somites, RNA in situ)
- esf1: (Segmentation:26+ somites, RNA in situ) PMID:30073783; (Pharyngula:Prim-5, RNA in situ) PMID:30073783; 5 more
- camk1db: (Hatching:Long-pec, RNA in situ) PMID:19166982; (Larval:Protruding-mouth, RNA in situ) PMID:19166982
- dnttip2: (Segmentation:14-19 somites, RNA in situ)
- dnaaf5: (Pharyngula:Prim-5, RNA in situ) PMID:42029186; (Pharyngula:Prim-15, RNA in situ) PMID:42029186
- ccdc86: (Pharyngula:Prim-5, RNA in situ); (Pharyngula:High-pec, RNA in situ); 5 more
- tacr1b: (Hatching:Long-pec, RNA in situ) PMID:23256992; (Pharyngula:Prim-5, RNA in situ) PMID:23256992
- hoxa1a: (Pharyngula:Prim-5, RNA in situ); (Pharyngula:Prim-25, RNA in situ) PMID:11493564; 4 more
- ptk2aa: (Pharyngula:Prim-25, RNA in situ) PMID:28625871; (Pharyngula:Prim-15, RNA in situ) PMID:28625871
- pbx3a (pre-B-cell leukemia homeobox 3a): (Pharyngula:Prim-5, RNA in situ)
- nr2f1a: (Pharyngula:Prim-5, RNA in situ) PMID:22836912; (Pharyngula:High-pec, RNA in situ); 5 more
- gas2l3: (Pharyngula:Prim-5, RNA in situ) PMID:25131197; (Segmentation:20-25 somites, RNA in situ) PMID:25131197
- spry4: (Adult, RNA in situ) PMID:18666124
- mrrf: (Pharyngula:Prim-15, RNA in situ); (Segmentation:26+ somites, RNA in situ); 3 more
- rln3a: (Larval:Protruding-mouth, RNA in situ) PMID:18985751; (Larval:Day 4, RNA in situ) PMID:18985751
- hoxc1a (homeobox C1a): (Pharyngula:Prim-25, RNA in situ) PMID:11493564; (Pharyngula:Prim-5, RNA in situ) PMID:11493564
- tbr1b: (Larval:Day 4, RNA in situ) PMID:11118891
- cacnb1: (Pharyngula:Prim-5, RNA in situ) PMID:16368137
- nox5: (Pharyngula:Prim-5, RNA in situ) PMID:26662995; (Pharyngula:Prim-25, RNA in situ) PMID:26662995; 1 more
- cd59a: (Adult, immunohistochemistry) PMID:23707788
- cxcr4b (C-X-C motif chemokine receptor 4b): (Pharyngula:Prim-15, RNA in situ); (Pharyngula:Prim-25, RNA in situ); 1 more
- mab21l2: (Larval:Protruding-mouth, RT-PCR) PMID:39455595; (Hatching:Long-pec, RT-PCR) PMID:39455595; 14 more
- smc2 (structural maintenance of chromosomes 2): (Hatching:Long-pec, RNA in situ) PMID:34572426
- pafah1b1b: (Larval:Day 4, RNA in situ) PMID:19822223; (Pharyngula:Prim-5, RNA in situ) PMID:19822223; 2 more
- gfra1b: (Hatching:Long-pec, RNA in situ) PMID:14660438
- qkia: (Pharyngula:Prim-25, RNA in situ); (Pharyngula:Prim-15, RNA in situ)
- vmp1 (vacuole membrane protein 1): (Pharyngula:Prim-5, RNA in situ); (Segmentation:20-25 somites, RNA in situ); 1 more
- sox19a: (Pharyngula:Prim-15, RNA in situ); (Segmentation:20-25 somites, RNA in situ); 6 more
- mc4r: (Adult, RNA in situ) PMID:27156808
- sox11a: (Pharyngula:Prim-5, RNA in situ) PMID:10741422; (Segmentation:20-25 somites, RNA in situ); 5 more
- dre-mir-462: (Hatching:Long-pec, RNA in situ) PMID:26265472; (Pharyngula:Prim-5, RNA in situ) PMID:26265472
- pwp2h: (Pharyngula:Prim-5, RNA in situ); (Pharyngula:High-pec, RNA in situ); 6 more
- ccl33.2: (Pharyngula:Prim-5, RNA in situ) PMID:29760055
- cdkn1ca: (Segmentation:14-19 somites, RNA in situ)
- bdnf: (Pharyngula:Prim-5, immunohistochemistry) PMID:11600319; (Hatching:Long-pec, RNA in situ); 4 more
- emilin1b: (Pharyngula:Prim-5, RNA in situ) PMID:18095348
- doc2a: (Hatching:Long-pec, RNA in situ) PMID:40597089; (Pharyngula:Prim-5, RNA in situ) PMID:40597089; 1 more
- wu:fc18c07: (Larval:Protruding-mouth, RNA in situ); (Hatching:Long-pec, RNA in situ)
- trmt61a: (Pharyngula:Prim-15, RNA in situ); (Pharyngula:Prim-5, RNA in situ); 4 more
- scg2a: (Adult, RNA in situ) PMID:29635430
- etfa: (Pharyngula:Prim-15, RNA in situ) PMID:23785301
- rrp12: (Segmentation:14-19 somites, RNA in situ)
- si:dkey-56m19.5: (Segmentation:20-25 somites, RNA in situ); (Pharyngula:Prim-5, RNA in situ); 1 more
- plce1: (Larval:Protruding-mouth, RNA in situ) PMID:19332147
- ppat: (Segmentation:14-19 somites, RNA in situ)
- nr2f1b: (Pharyngula:Prim-5, RNA in situ) PMID:38850245; (Segmentation:10-13 somites, RNA in situ) PMID:22836912; 2 more
- sb:cb979: (Pharyngula:Prim-15, RNA in situ); (Pharyngula:Prim-25, RNA in situ)
- vip: (Larval:Day 5, RNA in situ) PMID:28648499
- cdh1: (Hatching:Long-pec, RT-PCR) PMID:16774849
- im:7160421: (Pharyngula:Prim-25, RNA in situ); (Pharyngula:High-pec, RNA in situ); 2 more
- pvalb7: (Larval:Day 5, RNA in situ)
- prkaa1: (Pharyngula:High-pec, RNA in situ); (Hatching:Long-pec, RNA in situ)
- tmem59l: (Hatching:Long-pec, RNA in situ); (Pharyngula:High-pec, RNA in situ); 2 more
- btg1: (Segmentation:14-19 somites, RNA in situ)
- zgc:100846: (Pharyngula:Prim-25, RNA in situ); (Adult, RT-PCR) PMID:23720273; 1 more
- ftsj3: (Segmentation:14-19 somites, RNA in situ)
- rsph4a: (Segmentation:14-19 somites, RNA in situ) PMID:27687975
- sb:cb113: (Hatching:Long-pec, RNA in situ); (Segmentation:26+ somites, RNA in situ); 5 more
- pcbp2 (poly(rC) binding protein 2): (Pharyngula:Prim-5, RNA in situ) PMID:32007595
- pbx1a: (Larval:Protruding-mouth, RNA in situ) PMID:20108353; (Pharyngula:Prim-5, RNA in situ) PMID:20108353; 2 more
- nr2f5: (Segmentation:14-19 somites, RNA in situ) PMID:22836912
- oprd1b (opioid receptor, delta 1b): (Segmentation:26+ somites, RNA in situ) PMID:18082336; (Segmentation:20-25 somites, RNA in situ) PMID:18082336; 2 more
- tacr3l: (Adult, RT-PCR) PMID:22689988
- prdx2: (Segmentation:14-19 somites, RNA in situ)
- dpysl4: (Segmentation:14-19 somites, RNA in situ) PMID:15922676
- eomesa (eomesodermin homolog a): (Larval:Day 4, RNA in situ) PMID:11118891
- kpnb1: (Hatching:Long-pec, RNA in situ); (Pharyngula:Prim-25, RNA in situ)
- vgll4b: (Hatching:Long-pec, RNA in situ) PMID:29454044
- st8sia6: (Larval:Day 5, RNA in situ) PMID:30709055
- gfod1: (Pharyngula:Prim-5, RNA in situ) PMID:32197942; (Pharyngula:Prim-25, RNA in situ) PMID:32197942; 6 more
- malat1: (Pharyngula:Prim-5, RNA in situ) PMID:30248354
- msx1b: (Segmentation:14-19 somites, RNA in situ) PMID:16631154; (Segmentation:20-25 somites, RNA in situ) PMID:16631154; 6 more
- olig1: (Pharyngula:Prim-25, RNA in situ) PMID:19425111; (Hatching:Long-pec, RNA in situ) PMID:19253391; 3 more
- ucp2: (Adult, RNA in situ) PMID:21464954
- chrna4b: (Larval:Protruding-mouth, RNA in situ) PMID:19301390; (Hatching:Long-pec, RNA in situ) PMID:19301390; 2 more
- oprl1: (Pharyngula:Prim-5, RNA in situ) PMID:19460625; (Hatching:Long-pec, RNA in situ) PMID:19460625
- pkdccb: (Pharyngula:Prim-5, RNA in situ) PMID:23559552
- dla: (Pharyngula:Prim-25, RNA in situ); (Segmentation:26+ somites, RNA in situ); 11 more
- gbx1: (Hatching:Long-pec, RNA in situ); (Pharyngula:High-pec, RNA in situ)
- lef1: (Pharyngula:Prim-5, RNA in situ) PMID:17050627; (Segmentation:14-19 somites, RNA in situ) PMID:17050627; 7 more
- nop2: (Segmentation:20-25 somites, RNA in situ); (Segmentation:14-19 somites, RNA in situ); 2 more
- arhgef2a: (Segmentation:14-19 somites, RNA in situ)
- neurod4: (Hatching:Pec-fin, RNA in situ) PMID:23667670; (Pharyngula:Prim-5, RNA in situ); 2 more
- clic4 (CLIC family member 4): (Segmentation:14-19 somites, RNA in situ)
- scn1ba: (Pharyngula:Prim-5, RNA in situ) PMID:17623064
- tmtc2a: (Segmentation:14-19 somites, RNA in situ)
- btbd6b: (Pharyngula:Prim-5, RNA in situ); (Segmentation:26+ somites, RNA in situ); 3 more
- sb:cb338 (sb:cb338): (Segmentation:20-25 somites, RNA in situ); (Pharyngula:High-pec, RNA in situ); 5 more
- ca9: (Pharyngula:High-pec, RNA in situ); (Hatching:Long-pec, RNA in situ)
- irx3a: (Pharyngula:Prim-15, RNA in situ); (Pharyngula:Prim-15, RNA in situ) PMID:21556064; 17 more
- nid1b: (Pharyngula:Prim-5, RNA in situ)
- noc4l: (Segmentation:14-19 somites, RNA in situ)
- ywhaba (tyrosine 3-monooxygenase/tryptophan 5-monooxygenase activation protein, beta polypeptide a): (Segmentation:14-19 somites, RNA in situ) PMID:17127101
- septin12 (septin 12): (Hatching:Long-pec, RNA in situ) PMID:39672481; (Larval:Day 4, RNA in situ) PMID:39672481; 1 more
- ube2h: (Pharyngula:Prim-5, RNA in situ) PMID:37208785; (Hatching:Long-pec, RNA in situ) PMID:37208785
- hlx1 (H2.0 like homeo box 1): (Pharyngula:Prim-5, RNA in situ) PMID:24380799
- rtn4a: (Pharyngula:Prim-5, immunohistochemistry) PMID:24755266
- msi1b: (Hatching:Long-pec, immunohistochemistry) PMID:22429745; (Adult, RNA in situ) PMID:23723983
- ephb4b: (Segmentation:14-19 somites, RNA in situ)
- alk: (Hatching:Long-pec, RNA in situ) PMID:23667670; (Pharyngula:Prim-5, RNA in situ) PMID:23667670
- sb:eu956 (sb:eu956): (Segmentation:14-19 somites, RNA in situ)
- ptx3a (pentraxin 3, long a): (Segmentation:26+ somites, RNA in situ); (Pharyngula:Prim-5, RNA in situ); 1 more
- ccn1: (Pharyngula:Prim-5, RNA in situ) PMID:20503371
- nsg2: (Segmentation:14-19 somites, RNA in situ) PMID:19760447
- dacha (dachshund a): (Hatching:Long-pec, RNA in situ) PMID:11850192; (Hatching:Pec-fin, RNA in situ) PMID:11850192; 1 more
- znf143b: (Pharyngula:Prim-5, RNA in situ) PMID:31969120
- odad1: (Hatching:Long-pec, RNA in situ); (Pharyngula:Prim-15, RNA in situ); 5 more
- nrarpb: (Segmentation:14-19 somites, RNA in situ)
- sdc4 (syndecan 4): (Hatching:Long-pec, RNA in situ) PMID:27143125; (Pharyngula:Prim-5, RNA in situ) PMID:27143125
- gpr146: (Segmentation:20-25 somites, RNA in situ); (Segmentation:26+ somites, RNA in situ); 1 more
- hprt1 (hypoxanthine phosphoribosyltransferase 1): (Segmentation:20-25 somites, RNA in situ)
- dio3b: (Pharyngula:Prim-5, RNA in situ) PMID:25004091
- uhrf1: (Pharyngula:Prim-5, RNA in situ) PMID:33465110
- smc1a: (Pharyngula:Prim-5, RNA in situ) PMID:26206533
- adra2a: (Adult, immunohistochemistry) PMID:18300261
- lrrn1: (Segmentation:14-19 somites, RNA in situ); (Pharyngula:Prim-5, RNA in situ) PMID:19765300; 2 more
- tp53: (Pharyngula:Prim-25, RNA in situ) PMID:26225764
- ahcyl1: (Pharyngula:Prim-25, RNA in situ); (Pharyngula:Prim-15, RNA in situ)
- kcnj8 (potassium inwardly rectifying channel subfamily J member 8): (Hatching:Long-pec, RNA in situ) PMID:34558132; (Pharyngula:Prim-5, RNA in situ) PMID:34558132
- yars1: (Segmentation:14-19 somites, RNA in situ)
- ckbb: (Pharyngula:Prim-25, RNA in situ); (Pharyngula:Prim-15, RNA in situ); 5 more
- gnai2b: (Pharyngula:Prim-25, RNA in situ); (Hatching:Long-pec, RNA in situ); 2 more
- otx2a: (Segmentation:14-19 somites, RNA in situ); (Segmentation:14-19 somites, RNA in situ) PMID:8619954; 12 more
- aph1b: (Pharyngula:Prim-5, RNA in situ) PMID:16464238
- im:7147630: (Hatching:Long-pec, RNA in situ); (Pharyngula:High-pec, RNA in situ)
- plp1a: (Larval:Days 7-13, RNA in situ) PMID:12112375; (Larval:Day 4, RNA in situ) PMID:12112375; 1 more
- cluha: (Segmentation:20-25 somites, RNA in situ); (Segmentation:26+ somites, RNA in situ); 4 more
- otx2b: (Adult, RT-PCR) PMID:16733737; (Pharyngula:Prim-5, RNA in situ) PMID:32439756; 58 more
- cyp26c1 (cytochrome P450 family 26 subfamily C member 1): (Pharyngula:Prim-5, RNA in situ) PMID:15979416; (Pharyngula:Prim-15, RNA in situ) PMID:15979416
- trim69: (Larval:Protruding-mouth, RNA in situ) PMID:27050765; (Pharyngula:Prim-5, RNA in situ) PMID:27031046; 2 more
- gpc3: (Pharyngula:Prim-5, RNA in situ) PMID:24244720; (Segmentation:20-25 somites, RNA in situ) PMID:24244720
- sqstm1: (Hatching:Long-pec, RNA in situ); (Pharyngula:High-pec, RNA in situ)
- l1cama: (Hatching:Long-pec, RNA in situ); (Pharyngula:Prim-5, RNA in situ); 5 more
- grwd1: (Segmentation:14-19 somites, RNA in situ)
- pla1a: (Pharyngula:Prim-5, RNA in situ); (Segmentation:20-25 somites, RNA in situ); 3 more
- cct4: (Pharyngula:Prim-15, RNA in situ); (Hatching:Long-pec, RNA in situ); 5 more
- zgc:101858: (Segmentation:14-19 somites, RNA in situ)
- pcsk2: (Adult, RT-PCR) PMID:19332069
- smad2: (Pharyngula:Prim-5, RNA in situ) PMID:29522173
- prox1a: (Hatching:Long-pec, RNA in situ) PMID:24123392
- wnt5b: (Hatching:Long-pec, RNA in situ); (Pharyngula:High-pec, RNA in situ)
- slc15a4: (Segmentation:14-19 somites, RNA in situ)
- vldlr: (Pharyngula:Prim-5, RNA in situ) PMID:22364494
- spi1b: (Segmentation:20-25 somites, RNA in situ); (Segmentation:26+ somites, RNA in situ); 1 more
- sb:cb306: (Pharyngula:High-pec, RNA in situ); (Segmentation:26+ somites, RNA in situ); 6 more
- chmp2bb: (Hatching:Long-pec, RNA in situ) PMID:30165106; (Larval:Protruding-mouth, RNA in situ) PMID:30165106; 1 more
- kcnt1b: (Pharyngula:Prim-5, RNA in situ) PMID:33728688
- hspb9l: (Pharyngula:Prim-5, RNA in situ) PMID:18161059; (Pharyngula:High-pec, RNA in situ) PMID:18161059; 2 more
- efna5a: (Segmentation:14-19 somites, RNA in situ)
- boc (BOC cell adhesion associated, oncogene regulated): (Pharyngula:Prim-5, RNA in situ) PMID:21115611; (Segmentation:26+ somites, RNA in situ) PMID:15776441; 5 more
- alkbh4: (Pharyngula:Prim-5, RNA in situ) PMID:28924386
- kirrel2: (Pharyngula:High-pec, RNA in situ); (Segmentation:10-13 somites, RNA in situ) PMID:17529975; 3 more
- wnt4b: (Larval:Protruding-mouth, RNA in situ) PMID:26713625; (Hatching:Long-pec, RNA in situ) PMID:26713625; 1 more
- ptpro: (Segmentation:14-19 somites, RNA in situ) PMID:23361036; (Hatching:Long-pec, RNA in situ) PMID:23361036; 1 more
- npvf: (Adult, immunohistochemistry) PMID:28430864; (Larval:Protruding-mouth, RNA in situ) PMID:33485851; 3 more
- tp73: (Pharyngula:Prim-5, RNA in situ) PMID:12859970; (Pharyngula:Prim-25, RNA in situ) PMID:12859970
- p2rx1: (Pharyngula:Prim-15, RNA in situ) PMID:17868657
- mcoln1a: (Larval:Protruding-mouth, RNA in situ) PMID:23585356; (Larval:Day 4, RNA in situ) PMID:23585356; 1 more
- aarsd1: (Segmentation:20-25 somites, RNA in situ); (Segmentation:26+ somites, RNA in situ); 3 more
- gabrb3: (Larval:Day 5, RNA in situ) PMID:33737538
- pdzd4 (PDZ domain containing 4): (Segmentation:20-25 somites, RNA in situ); (Pharyngula:Prim-5, RNA in situ); 1 more
- kcnmb2a: (Hatching:Long-pec, RNA in situ) PMID:33728688
- sec31a: (Segmentation:20-25 somites, RNA in situ); (Pharyngula:Prim-5, RNA in situ); 1 more
- eef2b: (Pharyngula:Prim-15, RNA in situ) PMID:18300156; (Pharyngula:Prim-15, RNA in situ) PMID:16525935
- npdc1a: (Segmentation:14-19 somites, RNA in situ)
- wwtr1: (Segmentation:10-13 somites, RNA in situ) PMID:42207799; (Pharyngula:Prim-5, RNA in situ) PMID:26478012
- rasd4: (Hatching:Long-pec, RNA in situ); (Pharyngula:High-pec, RNA in situ)
- hnrnpa1b: (Hatching:Long-pec, RNA in situ) PMID:30165106; (Larval:Day 4, RNA in situ) PMID:30165106; 1 more
- nkx2-9: (Pharyngula:Prim-25, RNA in situ) PMID:17307034; (Pharyngula:Prim-5, RNA in situ) PMID:21115611
- si:dkey-27i16.2: (Pharyngula:Prim-5, RNA in situ); (Pharyngula:Prim-25, RNA in situ); 3 more
- ywhabb: (Segmentation:14-19 somites, RNA in situ) PMID:17127101
- gnl2: (Segmentation:14-19 somites, RNA in situ); (Pharyngula:Prim-15, RNA in situ); 6 more
- efnb1 (ephrin B1): (Segmentation:14-19 somites, RNA in situ)
- limk1a: (Larval:Day 4, RNA in situ) PMID:17300993; (Hatching:Long-pec, RNA in situ) PMID:17300993
- hs3st1l2: (Segmentation:14-19 somites, RNA in situ) PMID:17075882
- efnb2a: (Hatching:Long-pec, RNA in situ); (Pharyngula:Prim-15, RNA in situ); 6 more
- myt1lb: (Larval:Protruding-mouth, RNA in situ) PMID:25232846; (Pharyngula:Prim-5, RNA in situ) PMID:25232846; 2 more
- celsr1a (cadherin EGF LAG seven-pass G-type receptor 1a): (Hatching:Long-pec, RNA in situ) PMID:35213071; (Segmentation:26+ somites, RNA in situ) PMID:35213071
- valopb (vertebrate ancient long opsin b): (Larval:Day 4, RNA in situ) PMID:18036148; (Larval:Protruding-mouth, RNA in situ) PMID:18036148
- igsf21a: (Larval:Day 5, RNA in situ)
- umps: (Segmentation:14-19 somites, RNA in situ)
- dnmt3ba: (Segmentation:14-19 somites, RNA in situ)
- lrpprc: (Pharyngula:Prim-25, RNA in situ); (Segmentation:20-25 somites, RNA in situ); 4 more
- her4.1: (Hatching:Pec-fin, RNA in situ) PMID:24691443; (Pharyngula:Prim-25, RNA in situ) PMID:24691443; 3 more
- gabra4: (Larval:Day 5, RNA in situ) PMID:33737538; (Larval:Day 5, RNA in situ)
- cntn1a: (Larval:Day 5, RNA in situ) PMID:17425960
- slc16a3b: (Pharyngula:Prim-25, RNA in situ); (Pharyngula:Prim-5, RNA in situ); 3 more
- pknox2: (Pharyngula:Prim-5, RNA in situ)
- onecut1: (Hatching:Long-pec, RNA in situ); (Pharyngula:High-pec, RNA in situ); 7 more
- dclk2a: (Pharyngula:Prim-15, RNA in situ); (Pharyngula:Prim-25, RNA in situ)
- mt-nd2: (Segmentation:14-19 somites, RNA in situ)
- slc17a6a: (Larval:Day 5, RNA in situ) PMID:41822750
- cmss1: (Segmentation:14-19 somites, RNA in situ)
- tsc2: (Pharyngula:Prim-5, RNA in situ) PMID:20959633; (Pharyngula:Prim-15, RNA in situ) PMID:20959633
- elovl1b: (Segmentation:14-19 somites, RNA in situ)
- aldh6a1: (Segmentation:14-19 somites, RNA in situ)
- atp1b3a: (Pharyngula:Prim-5, RNA in situ); (Segmentation:14-19 somites, RNA in situ); 5 more
- neurog1: (Hatching:Long-pec, RNA in situ) PMID:18701682; (Hatching:Long-pec, RNA in situ) PMID:33456573; 18 more
- smo: (Pharyngula:Prim-5, RNA in situ) PMID:11493557
- rprml: (Larval:Protruding-mouth, RNA in situ) PMID:29636669
- meis1b: (Segmentation:14-19 somites, RNA in situ); (Segmentation:20-25 somites, RNA in situ); 8 more
- rgma: (Hatching:Long-pec, RNA in situ) PMID:21283739; (Larval:Protruding-mouth, RNA in situ) PMID:21283739
- kcnip3a: (Pharyngula:Prim-15, RNA in situ); (Larval:Day 5, RNA in situ); 3 more
- slco1c1: (Hatching:Long-pec, RNA in situ) PMID:31797746
- uba2: (Pharyngula:Prim-15, RNA in situ) PMID:34040189; (Pharyngula:Prim-5, RNA in situ) PMID:34040189
- id1: (Segmentation:14-19 somites, RNA in situ); (Pharyngula:Prim-25, RNA in situ); 6 more
- lft1: (Segmentation:26+ somites, RNA in situ) PMID:20462968
- tacr3a: (Adult, RT-PCR) PMID:22689988
- rabl6a: (Segmentation:26+ somites, RNA in situ); (Segmentation:20-25 somites, RNA in situ); 1 more
- zeb2b: (Hatching:Long-pec, RNA in situ) PMID:18351671
- mybl2b: (Pharyngula:Prim-5, RNA in situ) PMID:38850245
- chek1: (Pharyngula:Prim-5, RNA in situ)
- pacrg: (Segmentation:20-25 somites, RNA in situ); (Segmentation:26+ somites, RNA in situ); 2 more
- ptges3a: (Larval:Day 4, RNA in situ) PMID:15576635
- arhgef10: (Pharyngula:Prim-25, RNA in situ) PMID:35078560; (Larval:Protruding-mouth, RNA in situ) PMID:35078560; 1 more
- zfp36l1b: (Hatching:Long-pec, RNA in situ); (Pharyngula:High-pec, RNA in situ)
- bnip3lb: (Pharyngula:Prim-5, RNA in situ) PMID:21792176
- sb:cb449: (Segmentation:14-19 somites, RNA in situ)
- eif3jb: (Segmentation:26+ somites, RNA in situ); (Pharyngula:Prim-5, RNA in situ); 2 more
- slc16a1b: (Segmentation:14-19 somites, RNA in situ)
- acsbg2: (Pharyngula:High-pec, RNA in situ); (Hatching:Long-pec, RNA in situ)
- spry2: (Adult, RNA in situ) PMID:18666124
- rbis: (Segmentation:14-19 somites, RNA in situ); (Pharyngula:Prim-5, RNA in situ)
- alcamb: (Pharyngula:Prim-5, RNA in situ)
- fzd9b: (Segmentation:14-19 somites, RNA in situ) PMID:23349976
- hsp90aa1.2: (Segmentation:14-19 somites, RNA in situ)
- adnpa: (Pharyngula:Prim-5, RNA in situ) PMID:32533114; (Pharyngula:Prim-25, RNA in situ) PMID:32533114; 3 more
- paics: (Pharyngula:Prim-5, RNA in situ); (Segmentation:20-25 somites, RNA in situ); 4 more
- thumpd3: (Segmentation:14-19 somites, RNA in situ)
- neurod1 (neuronal differentiation 1): (Pharyngula:Prim-25, RNA in situ); (Larval:Protruding-mouth, RNA in situ); 5 more
- nid1a: (Pharyngula:Prim-5, RNA in situ) PMID:29169924
- unc5b (unc-5 netrin receptor B): (Pharyngula:Prim-5, RNA in situ) PMID:17708418; (Pharyngula:Prim-15, RNA in situ); 2 more
- cirbpa: (Pharyngula:Prim-25, RNA in situ); (Hatching:Long-pec, RNA in situ); 1 more
- tsc22d1: (Pharyngula:Prim-5, RNA in situ) PMID:38850245
- glula: (Larval:Protruding-mouth, RNA in situ) PMID:30995231
- sox21b: (Segmentation:20-25 somites, RNA in situ) PMID:21492149; (Segmentation:10-13 somites, RNA in situ) PMID:21492149
- mybbp1a: (Hatching:Long-pec, RNA in situ); (Pharyngula:High-pec, RNA in situ); 6 more
- gabrb4: (Larval:Day 5, RNA in situ) PMID:33737538
- mif: (Pharyngula:Prim-25, RNA in situ) PMID:22210003; (Segmentation:20-25 somites, RNA in situ) PMID:18068224; 4 more
- tnfsf10l: (Hatching:Long-pec, RNA in situ) PMID:16888647
- gpr161b: (Hatching:Long-pec, RNA in situ) PMID:18755178
- fanci: (Hatching:Long-pec, RNA in situ) PMID:19101574
- slc71a1-2: (Pharyngula:Prim-5, RNA in situ) PMID:36124551
- prtgb: (Pharyngula:Prim-5, RNA in situ) PMID:16881056; (Pharyngula:Prim-25, RNA in situ) PMID:16881056; 2 more
- spout1: (Segmentation:14-19 somites, RNA in situ)
- top2a: (Larval:Protruding-mouth, RNA in situ) PMID:19380487
- pou2f2a: (Pharyngula:Prim-5, RNA in situ)
- ccl33.3: (Pharyngula:Prim-5, RNA in situ) PMID:29760055
- il17rd: (Pharyngula:Prim-5, RNA in situ); (Segmentation:14-19 somites, RNA in situ)
- elavl3: (Pharyngula:Prim-5, RNA in situ) PMID:20503374; (Pharyngula:Prim-5, RNA in situ); 1 more
- tsn: (Pharyngula:Prim-5, RNA in situ)
- axin1: (Larval:Protruding-mouth, RNA in situ) PMID:17678853; (Hatching:Long-pec, RNA in situ) PMID:17678853
- dnmt1: (Segmentation:20-25 somites, RNA in situ); (Segmentation:26+ somites, RNA in situ); 1 more
- stmn4: (Larval:Protruding-mouth, RNA in situ) PMID:21061380; (Segmentation:26+ somites, RNA in situ); 11 more
- impdh1b: (Pharyngula:Prim-5, RNA in situ)
- foxo3a: (Hatching:Long-pec, RNA in situ) PMID:20674670
- yap1: (Pharyngula:High-pec, RNA in situ); (Hatching:Long-pec, RNA in situ)
- gli3: (Segmentation:10-13 somites, RNA in situ) PMID:15617692
- adcyap1r1b: (Pharyngula:Prim-25, RNA in situ) PMID:18003738
- cd99l2: (Segmentation:20-25 somites, RNA in situ); (Segmentation:26+ somites, RNA in situ); 1 more
- tiparp: (Segmentation:14-19 somites, RNA in situ)
- nlgn1: (Hatching:Long-pec, RNA in situ) PMID:20034102
- skp2: (Pharyngula:Prim-5, RNA in situ)
- gng2: (Larval:Day 5, RNA in situ)
- alcama: (Pharyngula:Prim-15, RNA in situ); (Pharyngula:Prim-25, RNA in situ)
- sox9a: (Hatching:Long-pec, RNA in situ) PMID:15689370
- ret: (Hatching:Long-pec, RNA in situ) PMID:14660438
- wnt1: (Larval:Protruding-mouth, RNA in situ) PMID:26713625; (Segmentation:14-19 somites, RNA in situ) PMID:29289755; 26 more
- slc5a7a: (Hatching:Long-pec, RNA in situ) PMID:32948826
- si:ch211-198a12.6: (Pharyngula:Prim-5, RNA in situ)
- hsd11b2: (Pharyngula:Prim-5, RNA in situ); (Segmentation:20-25 somites, RNA in situ); 1 more
- mef2cb (myocyte enhancer factor 2cb): (Larval:Protruding-mouth, RNA in situ) PMID:20652955; (Hatching:Long-pec, RNA in situ) PMID:20652955
- caln2: (Hatching:Long-pec, RNA in situ) PMID:23341937; (Larval:Day 4, RNA in situ) PMID:23341937
- foxa1: (Segmentation:14-19 somites, RNA in situ); (Hatching:Long-pec, RNA in situ); 6 more
- pard6gb: (Segmentation:14-19 somites, RNA in situ); (Pharyngula:Prim-5, RNA in situ)
- insm1b: (Segmentation:10-13 somites, RNA in situ) PMID:16487754
- neo1a: (Pharyngula:Prim-25, RNA in situ) PMID:12351191; (Segmentation:26+ somites, RNA in situ) PMID:12351191; 1 more
- atg5: (Pharyngula:Prim-5, RNA in situ) PMID:22082871; (Segmentation:14-19 somites, RNA in situ) PMID:22082871; 2 more
- katnb1: (Pharyngula:Prim-5, RNA in situ) PMID:25521378; (Pharyngula:Prim-25, RNA in situ) PMID:25521378; 1 more
- nptna: (Segmentation:20-25 somites, RNA in situ); (Segmentation:26+ somites, RNA in situ); 1 more
- npy4r: (Pharyngula:High-pec, RNA in situ); (Hatching:Long-pec, RNA in situ)
- hspa9: (Segmentation:14-19 somites, RNA in situ)
- tln1: (Larval:Day 6, RNA in situ) PMID:26637167

Identifier: ZFA:0000128
Synonyms: mesencephalon
Parent terms: is a anatomical entity; is a multi-tissue structure; part of brain
Child terms with annotated genes: tectal ventricle (32); tegmentum (713); optic tectum (1431); torus longitudinalis (97); torus semicircularis (73); midbrain nucleus (73); region of the nucleus of the medial longitudinal fascicle (2); ventro-caudal cluster (21)
